# anoikis

Organism: Homo sapiens
Source: Harmonizome dataset GeneRIF Biological Term Annotations
Set type: biological term
Association: gene-biological term associations from literature-supported statements describing functions of genes
Measurement: association by literature curation

Apoptosis triggered by inadequate or inappropriate adherence to substrate e.g. after disruption of the interactions between normal epithelial cells and the extracellular matrix. (Gene Ontology, GO_0043276)

Genes (134):
- ABHD4 (abhydrolase domain containing 4, N-acyl phospholipase B)
- AFAP1L1 (actin filament associated protein 1 like 1)
- AKT1 (AKT serine/threonine kinase 1)
- AKT2 (AKT serine/threonine kinase 2)
- ANGPTL4 (angiopoietin like 4)
- BAX (BCL2 associated X, apoptosis regulator)
- BCAR1 (BCAR1 scaffold protein, Cas family member)
- BCL2 (BCL2 apoptosis regulator)
- BCL2L11 (BCL2 like 11)
- BIRC3 (baculoviral IAP repeat containing 3)
- BMF (Bcl2 modifying factor)
- BRAF (B-Raf proto-oncogene, serine/threonine kinase)
- BRCA2 (BRCA2 DNA repair associated)
- BSG (basigin (Ok blood group))
- CALR (calreticulin)
- CASP2 (caspase 2)
- CASP3 (caspase 3)
- CASP8 (caspase 8)
- CAV1 (caveolin 1)
- CCAR2 (cell cycle and apoptosis regulator 2)
- CCN6 (cellular communication network factor 6)
- CD63 (CD63 molecule)
- CDCP1 (CUB domain containing protein 1)
- CDH1 (cadherin 1)
- CDH2 (cadherin 2)
- CDKN2A (cyclin dependent kinase inhibitor 2A)
- CEACAM6 (CEA cell adhesion molecule 6)
- CEBPB (CCAAT enhancer binding protein beta)
- CHUK (component of inhibitor of nuclear factor kappa B kinase complex)
- CLDN1 (claudin 1)
- CLU (clusterin)
- CMA1 (chymase 1)
- COPS5 (COP9 signalosome subunit 5)
- CSNK2A1 (casein kinase 2 alpha 1)
- CSPG4 (chondroitin sulfate proteoglycan 4)
- CTNND1 (catenin delta 1)
- CTTN (cortactin)
- CXCL12 (C-X-C motif chemokine ligand 12)
- DAP3 (death associated protein 3)
- DAPK1 (death associated protein kinase 1)
- DLG1 (discs large MAGUK scaffold protein 1)
- EDA2R (ectodysplasin A2 receptor)
- EEF1A1 (eukaryotic translation elongation factor 1 alpha 1)
- EEF2K (eukaryotic elongation factor 2 kinase)
- EGFR (epidermal growth factor receptor)
- EIF2AK3 (eukaryotic translation initiation factor 2 alpha kinase 3)
- ERBB4 (erb-b2 receptor tyrosine kinase 4)
- FER (FER tyrosine kinase)
- FGF2 (fibroblast growth factor 2)
- FN1 (fibronectin 1)
- HGF (hepatocyte growth factor)
- HK2 (hexokinase 2)
- HMCN1 (hemicentin 1)
- HMGA1 (high mobility group AT-hook 1)
- HOXA10 (homeobox A10)
- HTRA1 (HtrA serine peptidase 1)
- IGF1R (insulin like growth factor 1 receptor)
- IKZF3 (IKAROS family zinc finger 3)
- ITGA2 (integrin subunit alpha 2)
- ITGA3 (integrin subunit alpha 3)
- ITGA4 (integrin subunit alpha 4)
- ITGA5 (integrin subunit alpha 5)
- ITGA6 (integrin subunit alpha 6)
- ITGA8 (integrin subunit alpha 8)
- ITGAV (integrin subunit alpha V)
- ITGB1 (integrin subunit beta 1)
- KDR (kinase insert domain receptor)
- KL (klotho)
- KRAS (KRas proto-oncogene, GTPase)
- LGALS1 (galectin 1)
- LRP1 (LDL receptor related protein 1)
- LTB4R2 (leukotriene B4 receptor 2)
- MAPK1 (mitogen-activated protein kinase 1)
- MAPK3 (mitogen-activated protein kinase 3)
- MAVS (mitochondrial antiviral signaling protein)
- MCL1 (MCL1 apoptosis regulator, BCL2 family member)
- MDM2 (MDM2 proto-oncogene)
- MET (MET proto-oncogene, receptor tyrosine kinase)
- MGAT5 (alpha-1,6-mannosylglycoprotein 6-beta-N-acetylglucosaminyltransferase)
- MIR200C (microRNA 200c)
- MMP11 (matrix metallopeptidase 11)
- MMP13 (matrix metallopeptidase 13)
- MMP2 (matrix metallopeptidase 2)
- MTA1 (metastasis associated 1)
- MTOR (mechanistic target of rapamycin kinase)
- MYBBP1A (MYB binding protein 1a)
- NRP1 (neuropilin 1)
- NTF3 (neurotrophin 3)
- NTRK2 (neurotrophic receptor tyrosine kinase 2)
- OLFM3 (olfactomedin 3)
- PAK1 (p21 (RAC1) activated kinase 1)
- PAK4 (p21 (RAC1) activated kinase 4)
- PECAM1 (platelet and endothelial cell adhesion molecule 1)
- PIK3CA (phosphatidylinositol-4,5-bisphosphate 3-kinase catalytic subunit alpha)
- PIK3CG (phosphatidylinositol-4,5-bisphosphate 3-kinase catalytic subunit gamma)
- PLK1 (polo like kinase 1)
- PRKCA (protein kinase C alpha)
- PRKD1 (protein kinase D1)
- PTEN (phosphatase and tensin homolog)
- PTHLH (parathyroid hormone like hormone)
- PTK2 (protein tyrosine kinase 2)
- PTK2B (protein tyrosine kinase 2 beta)
- PTK6 (protein tyrosine kinase 6)
- PTPN11 (protein tyrosine phosphatase non-receptor type 11)
- PTRH2 (peptidyl-tRNA hydrolase 2)
- RAD9A (RAD9 checkpoint clamp component A)
- RHOA (ras homolog family member A)
- RHOC (ras homolog family member C)
- RIPK1 (receptor interacting serine/threonine kinase 1)
- ROCK1 (Rho associated coiled-coil containing protein kinase 1)
- S100A4 (S100 calcium binding protein A4)
- SCRIB (scribble planar cell polarity protein)
- SH3GLB1 (SH3 domain containing GRB2 like, endophilin B1)
- SIK1 (salt inducible kinase 1)
- SIRPA (signal regulatory protein alpha)
- SIRT3 (sirtuin 3)
- SKP2 (S-phase kinase associated protein 2)
- SLCO1B3 (solute carrier organic anion transporter family member 1B3)
- SMAD4 (SMAD family member 4)
- SNAI2 (snail family transcriptional repressor 2)
- SRC (SRC proto-oncogene, non-receptor tyrosine kinase)
- STAT3 (signal transducer and activator of transcription 3)
- STK11 (serine/threonine kinase 11)
- TAGLN (transgelin)
- TGFB1 (transforming growth factor beta 1)
- THBS1 (thrombospondin 1)
- TIMP1 (TIMP metallopeptidase inhibitor 1)
- TP53 (tumor protein p53)
- TPM1 (tropomyosin 1)
- UCHL1 (ubiquitin C-terminal hydrolase L1)
- USP9X (ubiquitin specific peptidase 9 X-linked)
- WNT2 (Wnt family member 2)
- XIAP (X-linked inhibitor of apoptosis)
- YWHAZ (tyrosine 3-monooxygenase/tryptophan 5-monooxygenase activation protein zeta)
